# NAD-cap decapping

Organism: Macaca mulatta
Source: Gene Ontology annotations
Aspect: biological process
Evidence codes: IBA biological aspect of ancestor; IEA electronic annotation

Cleavage of the 5'-NAD-cap of an RNA. The NAD-cap is present at the 5'-end of some RNAs in both bacetria and eukaryotes. While it promotes RNA stability in bacteria, it promotes RNA decay in eukaryotes.

Genes annotated directly (2):
- NUDT12 (nudix hydrolase 12): involved in, IEA
- DXO (decapping exoribonuclease): involved in, IBA; IEA

Identifier: GO:0110155
Parent terms: is a RNA decapping
